Organism: Mus musculus
Source: Mouse Genome Informatics, Mammalian Phenotype annotations of single-gene genotypes

Genes whose perturbation gives this phenotype (1):
- Pts (6-pyruvoyl-tetrahydropterin synthase): Pts<tm1Thny>/Pts<tm1Thny> PMID:12734191

Further genes annotated to more specific terms (71):
- Nupr1 (nuclear protein transcription regulator 1)
- Snord116 (small nucleolar RNA, C/D box 116 cluster)
- Col1a1 (collagen, type I, alpha 1)
- Ube2q1 (ubiquitin-conjugating enzyme E2Q family member 1)
- Mir505 (microRNA 505)
- Slc14a1 (solute carrier family 14 (urea transporter), member 1)
- Mmp14 (matrix metallopeptidase 14 (membrane-inserted))
- Mirc33
- Olfm1 (olfactomedin 1)
- Lpin1 (lipin 1)
- Npr2 (natriuretic peptide receptor 2)
- Brdt (bromodomain, testis-specific)
- Egfr (epidermal growth factor receptor)
- Gnrh1 (gonadotropin releasing hormone 1)
- Rln1 (relaxin 1)
- Gnrhr (gonadotropin releasing hormone receptor)
- Magel2 (MAGE family member L2)
- Dnajc6 (DnaJ heat shock protein family (Hsp40) member C6)
- Lepr (leptin receptor)
- Nr0b2 (nuclear receptor subfamily 0, group B, member 2)
- Cyp7b1 (cytochrome P450, family 7, subfamily b, polypeptide 1)
- Chst8 (carbohydrate sulfotransferase 8)
- Polr3h (polymerase (RNA) III (DNA directed) polypeptide H)
- Chd7 (chromodomain helicase DNA binding protein 7)
- Mthfr (methylenetetrahydrofolate reductase)
- Gh (growth hormone)
- Cftr (CF transmembrane conductance regulator)
- Kiss1r (KISS1 receptor)
- Bmi1 (Bmi1 proto-oncogene, polycomb ring finger)
- Clspn (claspin)
- Cpap (centrosome assembly and centriole elongation protein)
- Cdkn1c (cyclin dependent kinase inhibitor 1C)
- Inhba (inhibin beta-A)
- Kiss1 (KiSS-1 metastasis-suppressor)
- Lhcgr (luteinizing hormone/choriogonadotropin receptor)
- Rora (RAR-related orphan receptor alpha)
- Dbf (doublefoot)
- Alk (anaplastic lymphoma kinase)
- Hoxa5 (homeobox A5)
- Gata4 (GATA binding protein 4)
- Hsd17b3 (hydroxysteroid (17-beta) dehydrogenase 3)
- Kit (Kit proto-oncogene receptor tyrosine kinase)
- Wdr11 (WD repeat domain 11)
- Cd9 (CD9 antigen)
- Tac2 (tachykinin 2)
- Rpl29 (ribosomal protein L29)
- Arb2a (ARB2 cotranscriptional regulator A)
- Taf4b (TATA-box binding protein associated factor 4b)
- Nr2f2 (nuclear receptor subfamily 2, group F, member 2)
- Smpd3 (sphingomyelin phosphodiesterase 3, neutral)
- Nos3 (nitric oxide synthase 3, endothelial cell)
- Hsd17b1 (hydroxysteroid (17-beta) dehydrogenase 1)
- Fhl5 (four and a half LIM domains 5)
- Actb (actin, beta)
- Otx1 (orthodenticle homeobox 1)
- vc (vacillans)
- Akap12 (A kinase anchor protein 12)
- Tnfaip3 (tumor necrosis factor, alpha-induced protein 3)
- Nr2c2 (nuclear receptor subfamily 2, group C, member 2)
- Sp4 (trans-acting transcription factor 4)
- Ncoa3 (nuclear receptor coactivator 3)
- Ccdc157 (coiled-coil domain containing 157)
- Acvr2a (activin receptor IIA)
- Lhx3 (LIM homeobox protein 3)
- Nsmf (NMDA receptor synaptonuclear signaling and neuronal migration factor)
- Nhlh2 (nescient helix loop helix 2)
- Mkrn3 (makorin, ring finger protein, 3)
- Ghr (growth hormone receptor)
- Fshr (follicle stimulating hormone receptor)
- Vgf (VGF nerve growth factor inducible)
- Ube2d2a (ubiquitin-conjugating enzyme E2D 2A)

Phenotype: abnormal sexual maturation
a delay or a block in the development of the sexual organs at a given age
Identifier: MP:0001937
Parent terms: is a abnormal secondary sex determination
Child terms with annotated genes: delayed sexual maturation (46); delayed fertility (22); early sexual maturation (10); absent sexual maturation (2); abnormal timing of vaginal opening (30)
